Structure: amygdalohippocampal area
Species: Mus musculus
Database: Alliance of Genome Resources curated wild-type expression
Identifier: EMAPA:35124
Parent terms: part of amygdala
Aspect: anatomical structure

Genes expressed here (11):
- Adam11 (a disintegrin and metallopeptidase domain 11): (TS28, RNA in situ) PMID:12088751
- Ahi1 (Abelson helper integration site 1): (TS28, immunohistochemistry) PMID:18785627
- Bcl11b (B cell leukemia/lymphoma 11B): (TS28, RNA in situ) PMID:15465497
- Clca3a1 (chloride channel accessory 3A1): (TS28, RNA in situ) PMID:19210762
- Epha5 (Eph receptor A5): (TS28, knock-in reporter) PMID:19326470; (TS27, knock-in reporter) PMID:19326470
- Foxo6 (forkhead box O6): (TS28, RNA in situ) PMID:12857750
- Gpr26 (G protein-coupled receptor 26): (TS28, RNA in situ) PMID:17363172
- Lsamp (limbic system-associated membrane protein): (TS28, RNA in situ) PMID:24633737
- Med1 (mediator complex subunit 1): (TS28, RNA in situ) PMID:12270043
- Rxfp3 (relaxin family peptide receptor 3): (TS28, RNA in situ) PMID:15351514
- Usp8 (ubiquitin specific peptidase 8): (TS28, immunohistochemistry) PMID:20633544
